Organism: Homo sapiens
Source: Enrichr library Azimuth 2023
Set type: marker genes of a cell type
Resource: https://azimuth.hubmapconsortium.org/

Genes (9):
ADAMTSL4 CD101 CSF3R CTTNBP2NL ELAVL4 FGR FHL3 MYCL TRNP1

Gene list: Tonsil-L2-DC2
